Organism: Homo sapiens
Source: miEAA, NPInter precursor

microRNAs (1):
hsa-mir-26a-1

microRNA set: CNTD2
